5-aminolevulinate synthase activity
Gallus gallus, Gene Ontology annotations

Catalysis of the reaction: glycine + H+ + succinyl-CoA = 5-aminolevulinate + CO2 + CoA.

Identifier: GO:0003870
Parent terms: is a N-succinyltransferase activity
Aspect: molecular function
Evidence codes: IBA biological aspect of ancestor; IEA electronic annotation; ISS sequence or structural similarity

Genes annotated directly (1):
- ALAS1 (5'-aminolevulinate synthase 1): enables, IEA; IBA; ISS
